# proton transmembrane transport

Organism: Pseudomonas aeruginosa PAO1
Source: Gene Ontology annotations
Aspect: biological process
Evidence codes: IBA biological aspect of ancestor; IEA electronic annotation

The directed movement of a proton across a membrane.

Genes annotated directly (1):
- kefB (glutathione-regulated potassium-efflux system protein KefB): involved in, IEA; IBA

Genes annotated directly: involved in, IEA (50):
pntAB, PA2482, cyoA, nuoF, PA1056, PA5021, pntAA, atpB, PA0846, pvcD, PA5529, PA1697, nuoA2, PA3739, ccoN2, gltP, ccoO2, nuoJ, ccoP1, atpF, PA4431, PA2135, PA4133, lldP, ccoP2,
fruA, PA4430, nuoG, coxB, PA1856, ccoN1, ndh, PA5518, norB, coIII, cc4, nosZ, PA1883, ccoQ1, nhaP, ccoO1, atpE, PA3660, nuoN, pntB, PA0521, nuoD, atpD, ccoQ2, atpA

Further genes annotated to more specific terms (7):
coxA, cyoB, cyoC, cyoD, nuoB, nuoL, nuoM

Identifier: GO:1902600
Synonyms: hydrogen ion transmembrane transport; hydrogen transmembrane transport
Parent terms: is a monoatomic cation transmembrane transport
Child terms with annotated genes: energy coupled proton transmembrane transport, against electrochemical gradient (7); proton export across plasma membrane (1)
